RBSN (rabenosyn, RAB effector)
Homo sapiens, ChEA3 tissue library, cervix

Content: genes co-expressed with the factor in samples of this tissue

Co-expressed genes (300):
ZYG11A, BLTP3A, S100PBP, ZNF587, CEP95, ZNF621, ZBTB25, FAM227A, ZNF8, RPAIN, ODF2L, PEX26, TYW5, SMYD4, DCAF16, UBAP1L, METTL8, POLG2, SLC60A2, TRAF5, TRAPPC2, ZNF623, SCO1, TTF2, HPS4,
RAD51D, POTEI, MPHOSPH9, CCDC144BP, PTCD2, ZNF714, TFDP2, ATAD5, SENP5, NOM1, ASB3, PARP15, MDM4, EXOSC6, CLCC1, ECHDC2, ZBTB37, HLCS, FNBP4, TAMM41, SHISA9, NUP42, ZNF791, CATSPER2, NHLRC2,
TCTN1, CCDC150, DGKE, SUGP2, FLVCR1, RGPD8, CAPN7, PLA2G12A, NKTR, PTCD3, SCML1, AGO3, AKAP5, CREBZF, DFFA, SFXN2, UBE2G2, ANGEL2, ATP6V0A2, ASTN2, GSG1, HTN1, WDPCP, FARP1, MAT2A,
MPV17L, TUT4, SLC16A4, AP3S2, SYT17, OR7E162P, RP11-111M22.2, COQ6, ANAPC5, CELF1, N4BP2L2, PCDHA4, RBMX, NR2C2, XPO5, KLRD1, KPNA5, NEK4, LUC7L, ABI2, ENOSF1, L2HGDH, MRPS25, ZRANB3, ZNF207,
RP11-455G16.1, ATP9B, GATAD1, METTL3, FANCD2, NUDT13, CCDC125, ACVR2B, ALG9, KNTC1, ACADSB, DNAJC22, MSI2, COG8, CYSLTR1, HELB, GK5, COG1, SCAI, SLC25A16, MYLK3, INPP5B, RBM28, ZNF558, FTO,
AHSA2P, OGT, CCDC66, NEDD4, VHL, RPL32P3, WDR27, LETMD1, SLC22A5, TMEM41B, AC008072.1, PNPLA3, MON2, ZNF37BP, CEP152, NOPCHAP1, ZNF519, RP11-562A8.1, SMAD2, NBR2, L3MBTL1, RP1-315G1.1, ICE2, CFAP54, UBN2,
TAF1D, KCTD9P1, RP11-123N4.4, RPAP2, HNRNPH1, ZNF557, TMEM182, RBM6, RNF125, ZNF670-ZNF695, SEC22C, EXOG, WDR59, CNKSR3, FSD2, ORC6, POMT2, SHPRH, PARP6, ADGB, RBM5, RP11-619A10.1, SLC25A27, CHRNA7, ZNF451,
ZNF445, CEP295, ZSCAN30, TUBE1, DRC2, ATM, FAM241A, MAPKAPK5, HIF1AN, NUFIP2, FBXL20, RPP14, DDX17, GDPD1, LINC02210, GOLGA2P5, FSIP2, ZGRF1, NFX1, HINFP, AVL9, TMEM116, TMEM44, MBTD1, SYT15,
CHDH, ASB9P1, IRGQ, TMEM67, PCBD2, ZFYVE26, NDUFAF7, TRIM66, SORBS2, CLHC1, HEMK1, TSEN2, LIG3, ARL17A, RP11-30L15.4, KIAA0753, RNF115, HSPA8P19, SRD5A1, THADA, LUC7L3, ZC3H14, SULT1B1, GOLGA8B, GFOD1,
KIAA1958, SETD2, DOC2A, GDAP2, NAA25, TMEM45A, TTL, RP11-1070B7.3, ZNF431, AC064850.4, SLC11A2, C15orf40, SLC7A6, MIPOL1, EFHC1, DBF4B, ANAPC10P1, ARGFXP2, CERS5, ALDH1L2, PPP1R15B, RABGGTB, RP11-449H3.1, SETD5, MAVS,
GNE, NEU3, RBM12B, RP11-288H12.3, LOC102724594, HMGB3P21, RP11-823P9.3, SLC27A5, POTEF, LBHD1, TVP23C, RBM39, LARS1, SALL4, SNX18P1Y, LRRC37A2, NEK9, PHC3, FBXO9, RP11-475E11.2, AC000081.2, INTS4, TUBB4BP2, AACS, PDE6A,
RP4-728D4.3, SLC25A36, TCEANC2, LRCH3, FRK, RILPL1, ZSCAN12, FBXL2, YIPF4, ZNF562, RP11-474D14.2, PPP1R9A, QTRT2, SETD6, CCNL2, ZNF789, ZNF326, ZNF17, DPY19L3, KIAA1328, HERC2P2, C4orf36, CCNB1IP1P1, HERC4, EIF5P2
